Organism: Arabidopsis thaliana
Source: AGRIS AtRegNet

Confirmed direct targets, PMID 25533953 (1):
- PHB (Homeobox-leucine zipper family protein / lipid-binding START domain-containing protein)

Transcription factor: BBX21 (AT1G75540)
